Organism: Homo sapiens
Source: Alliance of Genome Resources disease annotations
Evidence codes: IAGP association of genotype and phenotype; IDA direct assay; IEA electronic annotation; IEP expression pattern; IMP mutant phenotype

Associated genes (51):
- AMHR2 (anti-Mullerian hormone receptor type 2): marker, IEP PMID:17988723
- BCL2 (BCL2 apoptosis regulator): marker, IEP PMID:18386458
- CALB2 (calbindin 2): marker, IEP PMID:18604736
- CCND1 (cyclin D1): marker, IEP PMID:18306533
- CD44 (CD44 molecule (IN blood group)): marker, IEP PMID:14658589 | implicated, IDA PMID:16308159
- CD46 (CD46 molecule): marker, IEP PMID:10637067
- CDK2 (cyclin dependent kinase 2): marker, IEP PMID:17483252
- CDK4 (cyclin dependent kinase 4): marker, IEP PMID:14648178
- CDKN1A (cyclin dependent kinase inhibitor 1A): implicated, IAGP PMID:15099969 | marker, IEP PMID:16837908
- CDKN1B (cyclin dependent kinase inhibitor 1B): marker, IEP PMID:15188025
- CDKN2A (cyclin dependent kinase inhibitor 2A): marker, IEP PMID:16837908
- CDKN2B (cyclin dependent kinase inhibitor 2B): implicated, IAGP PMID:23361049
- CTNNA1 (catenin alpha 1): marker, IEP PMID:16803534
- CTNNB1 (catenin beta 1): marker, IEP PMID:17349568; IEP PMID:16803534
- DNMT1 (DNA methyltransferase 1): marker, IEP PMID:15721400
- DNMT3B (DNA methyltransferase 3 beta): marker, IEP PMID:15721400
- EGF (epidermal growth factor): marker, IEP PMID:25416211
- ERBB2 (erb-b2 receptor tyrosine kinase 2): implicated, IAGP PMID:17945336 | marker, IEP PMID:18202752
- ERBB3 (erb-b2 receptor tyrosine kinase 3): marker, IEP PMID:10537356
- ERBB4 (erb-b2 receptor tyrosine kinase 4): marker, IEP PMID:10537356
- ERCC2 (ERCC excision repair 2, TFIIH core complex helicase subunit): implicated, IAGP PMID:26349749
- FGFR2 (fibroblast growth factor receptor 2): implicated, IAGP PMID:18552176; IAGP PMID:18785201
- FHIT (fragile histidine triad diadenosine triphosphatase): marker, IEP PMID:10873085
- FLT1 (fms related receptor tyrosine kinase 1): marker, IEP PMID:10831352; IEP PMID:12485477
- GSK3B (glycogen synthase kinase 3 beta): implicated, IMP PMID:23941783
- HDAC1 (histone deacetylase 1): marker, IEP PMID:18714364
- HDAC2 (histone deacetylase 2): marker, IEP PMID:18714364
- IGFBP3 (insulin like growth factor binding protein 3): marker, IEP PMID:15159305
- INHA (inhibin subunit alpha): marker, IEP PMID:15745937
- JAG1 (jagged canonical Notch ligand 1): marker, IEP PMID:18691378
- KDR (kinase insert domain receptor): marker, IEP PMID:11745191; IEP PMID:12485477
- KRAS (KRas proto-oncogene, GTPase): implicated, IAGP PMID:19960433
- LNPEP (leucyl and cystinyl aminopeptidase): marker, IEP PMID:15491750
- MAPK3 (mitogen-activated protein kinase 3): implicated, IDA PMID:24917306
- MET (MET proto-oncogene, receptor tyrosine kinase): implicated via orthology, IEA based on Met (Rno)
- MMP2 (matrix metallopeptidase 2): marker, IEP PMID:17009991
- MSH2 (mutS homolog 2): marker, IEP PMID:11920468 | implicated, IAGP PMID:17925543
- OGG1 (8-oxoguanine DNA glycosylase): implicated, IAGP PMID:22271435
- PHB1 (prohibitin 1): marker, IEP PMID:10421803
- PIK3CB (phosphatidylinositol-4,5-bisphosphate 3-kinase catalytic subunit beta): marker, IEP PMID:17427168
- PTEN (phosphatase and tensin homolog): marker, IEP PMID:17317031 | implicated, IAGP PMID:9354433; IAGP PMID:9765621
- PTGS2 (prostaglandin-endoperoxide synthase 2): marker, IEP PMID:18416056
- RB1 (RB transcriptional corepressor 1): marker, IEP PMID:14648178
- SKP2 (S-phase kinase associated protein 2): marker, IEP PMID:15220466
- SPINK1 (serine peptidase inhibitor Kazal type 1): marker, IEP PMID:9891532
- ST14 (ST14 transmembrane serine protease matriptase): marker, IEP PMID:19443387
- STAT3 (signal transducer and activator of transcription 3): marker, IEP PMID:17311011
- SULT1A1 (sulfotransferase family 1A member 1): implicated, IAGP PMID:18318428
- TERT (telomerase reverse transcriptase): marker, IEP PMID:11078809
- TIMP3 (TIMP metallopeptidase inhibitor 3): marker, IEP PMID:12798711
- TP73 (tumor protein p73): implicated, IAGP PMID:16928264; IAGP PMID:15723718

Shown not to apply (2):
- OGG1 : not implicated, IAGP PMID:22544315
- SULT1A1 : not implicated, IAGP PMID:18497059

Further genes annotated to more specific terms (150):
- MLH1 (mutL homolog 1)
- CD59 (CD59 molecule (CD59 blood group))
- TFF1 (trefoil factor 1)
- NCOR2 (nuclear receptor corepressor 2)
- AURKA (aurora kinase A)
- NKX2-1 (NK2 homeobox 1)
- ENO2 (enolase 2)
- H19 (H19 imprinted maternally expressed transcript)
- CGA (glycoprotein hormones, alpha polypeptide)
- BAG1 (BAG cochaperone 1)
- WIF1 (Wnt inhibitory factor 1)
- ESR1 (estrogen receptor 1)
- EFTUD2 (elongation factor Tu GTP binding domain containing 2)
- PDGFRA (platelet derived growth factor receptor alpha)
- WT1 (WT1 transcription factor)
- SHBG (sex hormone binding globulin)
- JUP (junction plakoglobin)
- NLRP7 (NLR family pyrin domain containing 7)
- PIK3CD (phosphatidylinositol-4,5-bisphosphate 3-kinase catalytic subunit delta)
- GPX3 (glutathione peroxidase 3)
- MSH6 (mutS homolog 6)
- NCOA1 (nuclear receptor coactivator 1)
- CHI3L1 (chitinase 3 like 1)
- GRB2 (growth factor receptor bound protein 2)
- BRCA2 (BRCA2 DNA repair associated)
- WNT4 (Wnt family member 4)
- PTK2 (protein tyrosine kinase 2)
- KHDC3L (KH domain containing 3 like, subcortical maternal complex member)
- KISS1 (KiSS-1 metastasis suppressor)
- SMAD3 (SMAD family member 3)
- SMAD2 (SMAD family member 2)
- CDC25B (cell division cycle 25B)
- CDC25C (cell division cycle 25C)
- CCNE1 (cyclin E1)
- ARID1A (AT-rich interaction domain 1A)
- PTGES (prostaglandin E synthase)
- RASSF1 (Ras association domain family member 1)
- PDCD10 (programmed cell death 10)
- CDH1 (cadherin 1)
- CD9 (CD9 molecule)
- BCL2L1 (BCL2 like 1)
- CASP3 (caspase 3)
- PGM1 (phosphoglucomutase 1)
- HRAS (HRas proto-oncogene, GTPase)
- EGFR (epidermal growth factor receptor)
- JAK1 (Janus kinase 1)
- LTA (lymphotoxin alpha)
- MIR21 (microRNA 21)
- RUNX1 (RUNX family transcription factor 1)
- CCNB1 (cyclin B1)
- GHRH (growth hormone releasing hormone)
- ANG (angiogenin)
- APEX1 (apurinic/apyrimidinic endodeoxyribonuclease 1)
- CDH13 (cadherin 13)
- NOS3 (nitric oxide synthase 3)
- HTRA2 (HtrA serine peptidase 2)
- AURKB (aurora kinase B)
- POLE (DNA polymerase epsilon, catalytic subunit)
- TIMP1 (TIMP metallopeptidase inhibitor 1)
- COMT (catechol-O-methyltransferase)
- FGF1 (fibroblast growth factor 1)
- TIMP4 (TIMP metallopeptidase inhibitor 4)
- SMAD7 (SMAD family member 7)
- SFN (stratifin)
- TES (testin LIM domain protein)
- SF3B1 (splicing factor 3b subunit 1)
- BIRC5 (baculoviral IAP repeat containing 5)
- MAPK1 (mitogen-activated protein kinase 1)
- TYMP (thymidine phosphorylase)
- MMP8 (matrix metallopeptidase 8)
- CHEK2 (checkpoint kinase 2)
- CA9 (carbonic anhydrase 9)
- HOXB13 (homeobox B13)
- RNF43 (ring finger protein 43)
- MMP7 (matrix metallopeptidase 7)
- STK11 (serine/threonine kinase 11)
- SPARC (secreted protein acidic and cysteine rich)
- AXIN2 (axin 2)
- RAD21 (RAD21 cohesin complex component)
- CYP1A2 (cytochrome P450 family 1 subfamily A member 2)
- CASP9 (caspase 9)
- MEI1 (meiotic double-stranded break formation protein 1)
- BAD (BCL2 associated agonist of cell death)
- MSH3 (mutS homolog 3)
- AFP (alpha fetoprotein)
- HDAC3 (histone deacetylase 3)
- RRM2 (ribonucleotide reductase regulatory subunit M2)
- TSG101 (tumor susceptibility 101)
- NOTCH4 (notch receptor 4)
- PRKCA (protein kinase C alpha)
- ERRFI1 (ERBB receptor feedback inhibitor 1)
- CASP6 (caspase 6)
- TP53 (tumor protein p53)
- IL1A (interleukin 1 alpha)
- AR (androgen receptor)
- SPP1 (secreted phosphoprotein 1)
- AREG (amphiregulin)
- FGF2 (fibroblast growth factor 2)
- IL10 (interleukin 10)
- MMP9 (matrix metallopeptidase 9)
- MLH3 (mutL homolog 3)
- BMP4 (bone morphogenetic protein 4)
- PTGS1 (prostaglandin-endoperoxide synthase 1)
- CD82 (CD82 molecule)
- TGFBR3 (transforming growth factor beta receptor 3)
- RUNX3 (RUNX family transcription factor 3)
- ATR (ATR checkpoint kinase)
- UGT1A1 (UDP glucuronosyltransferase family 1 member A1)
- BRAF (B-Raf proto-oncogene, serine/threonine kinase)
- ERAP1 (endoplasmic reticulum aminopeptidase 1)
- CYP1A1 (cytochrome P450 family 1 subfamily A member 1)
- NOTCH1 (notch receptor 1)
- ADRB3 (adrenoceptor beta 3)
- AKT2 (AKT serine/threonine kinase 2)
- DAXX (death domain associated protein)
- BET1L (Bet1 golgi vesicular membrane trafficking protein like)
- SPAG9 (sperm associated antigen 9)
- FOXO3 (forkhead box O3)
- INHBA (inhibin subunit beta A)
- ATM (ATM serine/threonine kinase)
- BSG (basigin (Ok blood group))
- ANGPT2 (angiopoietin 2)
- MRE11 (MRE11 double strand break repair nuclease)
- IRF1 (interferon regulatory factor 1)
- CASP7 (caspase 7)
- PIK3R1 (phosphoinositide-3-kinase regulatory subunit 1)
- ANGPT1 (angiopoietin 1)
- TIMP2 (TIMP metallopeptidase inhibitor 2)
- TOP6BL (TOP6B like initiator of meiotic double strand breaks)
- MCM4 (minichromosome maintenance complex component 4)
- CYP19A1 (cytochrome P450 family 19 subfamily A member 1)
- APC (APC regulator of Wnt signaling pathway)
- WNT2 (Wnt family member 2)
- CD55 (CD55 molecule (Cromer blood group))
- TNFRSF1A (TNF receptor superfamily member 1A)
- JUN (Jun proto-oncogene, AP-1 transcription factor subunit)
- SULT1E1 (sulfotransferase family 1E member 1)
- MIR152 (microRNA 152)
- PDGFRB (platelet derived growth factor receptor beta)
- POLD1 (DNA polymerase delta 1, catalytic subunit)
- TNFRSF1B (TNF receptor superfamily member 1B)
- EBAG9 (estrogen receptor binding site associated antigen 9)
- MCPH1 (microcephalin 1)
- KIT (KIT proto-oncogene, receptor tyrosine kinase)
- ATP7B (ATPase copper transporting beta)
- WNT5A (Wnt family member 5A)
- FGF7 (fibroblast growth factor 7)
- SMAD4 (SMAD family member 4)
- BST2 (bone marrow stromal cell antigen 2)
- SOCS2 (suppressor of cytokine signaling 2)

Disease: endometrial disease
A uterine disease that is located in the endometrium.
Identifier: DOID:1005
Synonyms: endometrial diseases
Parent terms: is a uterine disease
Child terms with annotated genes: endometrial hyperplasia (11); endometritis (5); Endometrial Neoplasms (170)
